Organism: Homo sapiens
Source: singleCellBase
Tissue: Liver

Markers, PMID 29315726 (3):
CD24, EPCAM, PROM1

Cell type: Triple+huh7, Liver
Papers: Single-cell analysis reveals cancer stem cell heterogeneity in hepatocellular carcinoma
